Organism: Danio rerio
Source: ZFIN single-gene phenotypes, by affected structure or process
Aspect: biological process

Genes whose perturbation gives this phenotype (1):
- porcn (porcupine O-acyltransferase): (disrupted) TL + MO1-porcn ZDB-PUB-120227-12

Phenotype: protein lipidation
The covalent attachment of lipid groups to an amino acid in a protein.
Identifier: GO:0006497
Synonyms: lipid:protein modification; protein amino acid lipidation
Parent terms: is a protein modification process; part of lipoprotein biosynthetic process
